Organism: Homo sapiens
Source: Harmonizome dataset GeneSigDB Published Gene Signatures
Set type: PubMedID
Association: gene-PubMedID associations by PubMedID of publication reporting gene signature
Measurement: association by data aggregation

Genes (29):
- SEMA6C (semaphorin 6C)
- MTMR6 (myotubularin related protein 6)
- PITPNA (phosphatidylinositol transfer protein alpha)
- PRMT2 (protein arginine methyltransferase 2)
- MST1 (macrophage stimulating 1)
- APLNR (apelin receptor)
- SMAD5 (SMAD family member 5)
- EXOSC2 (exosome component 2)
- SPAG9 (sperm associated antigen 9)
- KRIT1 (KRIT1 ankyrin repeat containing)
- PIPOX (pipecolic acid and sarcosine oxidase)
- DUSP2 (dual specificity phosphatase 2)
- FRY (FRY microtubule binding protein)
- SLCO1B3 (solute carrier organic anion transporter family member 1B3)
- COMMD3 (COMM domain containing 3)
- UBAP1 (ubiquitin associated protein 1)
- PCBP2 (poly(rC) binding protein 2)
- MYO5A (myosin VA)
- KDELR1 (KDEL endoplasmic reticulum protein retention receptor 1)
- FIBP (FGF1 intracellular binding protein)
- DNAJB4 (DnaJ heat shock protein family (Hsp40) member B4)
- KCNE3 (potassium voltage-gated channel subfamily E regulatory subunit 3)
- ARF1 (ARF GTPase 1)
- GPR85 (G protein-coupled receptor 85)
- NR4A3 (nuclear receptor subfamily 4 group A member 3)
- VRK3 (VRK serine/threonine kinase 3)
- CA2 (carbonic anhydrase 2)
- HAAO (3-hydroxyanthranilate 3,4-dioxygenase)
- ABCA1 (ATP binding cassette subfamily A member 1)

Set: 20579220-Table2
Study: PMID:20579220
Link: http://genesigdb.org/genesigdb/signaturedetail.jsp?signatureId=20579220-Table2
